Memory B cell, Lymph node, Nodal B-cell lymphoma
Homo sapiens, CellMarker 2.0

Cell Ontology: CL:0000787
Papers: Dissecting intratumour heterogeneity of nodal B-cell lymphomas at the transcriptional, genetic and drug-response levels. Nature cell biology 2020 (PMID 32541878)
Tissue: Lymph node
Condition: Nodal B-cell lymphoma

Marker genes (2):
- CD72 (CD72 molecule): experiment (PMID 32541878)
- IGHG1 (immunoglobulin heavy constant gamma 1 (G1m marker)): experiment (PMID 32541878)
